Organism: Homo sapiens
Source: miEAA, NPInter precursor

microRNAs (1):
- hsa-mir-181d

microRNA set: NONHSAG055397
